Organism: Homo sapiens
Source: Harmonizome dataset COMPARTMENTS Text-mining Protein Localization Evidence Scores
Set type: cellular component
Association: protein-cellular component associations from automated text-mining of biomedical literature
Measurement: association by text-mining

Genes (17):
SIGLEC10, SPARC, DNAAF10, SAE1, LIPA, PHGDH, NDUFAB1, ACSL1, COASY, ACAT1, SIL1, CA8, AGPS, GP2, GUSB, CALR, ITGA2

Set: pollen coat
A layer of extracellular matrix deposited onto the surface of the pollen wall upon disintegration of the tapetal layer of the anther wall in the late stages of pollen development. The composition of this material is highly heterogeneous and includes waxes, lipid droplets, small aromatic molecules, and proteins. The pollen coat is proposed to have many functions, such as holding pollen in the anther until dispersal, facilitation of pollen dispersal, protection of pollen from water loss and UV radiation, and facilitation of adhesion of pollen to the stigma. (Gene Ontology, GO_0070505)
